Organism: Mus musculus
Source: MSigDB 2026.2.Mm, Mammalian Phenotype Ontology

Members (14):
Pla2g2d, Tmem41b, Trim55, Kctd9, Usp18, C4b, Fgl2, Tmprss2, Dpp4, Ceacam1, Ifnar1, Ace2, C3, Cfb

Set: MP_DECREASED_SUSCEPTIBILITY_TO_CORONAVIRIDAE_INFECTION
decrease in the likelihood that an organism will develop ill effects from infection with a Coronaviridae virus or from components of or toxins produced by a Coronaviridae virus
Exact source: MP:0020950
